Newcastle disease virus Ulster/67: curated Gene Ontology annotations
Source: UniProt-GOA
Evidence codes: ISS sequence or structural similarity

host cell plasma membrane (cellular component, GO:0020002)
- HN (Hemagglutinin-neuraminidase): located in, ISS

virion membrane (cellular component, GO:0055036)
- HN: located in, ISS

exo-alpha-sialidase activity (molecular function, GO:0004308)
- HN: enables, ISS
